# L-glutamate import across plasma membrane

Organism: Gallus gallus
Source: Gene Ontology annotations
Aspect: biological process
Evidence codes: IBA biological aspect of ancestor; IEA electronic annotation

The directed movement of L-glutamate from outside of a cell, across the plasma membrane and into the cytosol.

Genes annotated directly (3):
- SLC1A1 (solute carrier family 1 member 1): involved in, IEA
- SLC1A2 (solute carrier family 1 member 2): involved in, IBA; IEA
- SLC1A3 (solute carrier family 1 member 3): involved in, IBA; IEA

Identifier: GO:0098712
Synonyms: L-glutamate import into cell; L-glutamate(1-) import into cell
Parent terms: is a L-glutamate transmembrane transport; is a amino acid import across plasma membrane
